Organism: Homo sapiens
Source: Harmonizome dataset DisGeNET Gene-Disease Associations
Set type: disease
Association: gene-disease associations curated from genetic association studies
Measurement: genetic association by data aggregation from genome-wide association and other genetic association studies

Genes (11):
- ALPL (alkaline phosphatase, biomineralization associated)
- ALPP (alkaline phosphatase, placental)
- ASRGL1 (asparaginase and isoaspartyl peptidase 1)
- ATAD1 (ATPase family AAA domain containing 1)
- ATRNL1 (attractin like 1)
- CACNA1F (calcium voltage-gated channel subunit alpha1 F)
- CCL27 (C-C motif chemokine ligand 27)
- NAT10 (N-acetyltransferase 10)
- PDLIM3 (PDZ and LIM domain 3)
- SLPI (secretory leukocyte peptidase inhibitor)
- TMUB1 (transmembrane and ubiquitin like domain containing 1)

Gene list: Infantile Hypophosphatasia
Link: https://www.disgenet.org/browser/0/1/0/C0268412
